# Caries (morphologic abnormality)

Organism: Homo sapiens
Source: DisGeNET, all sources
Class: Disease or Syndrome

Score below 0.1, mostly text-mined (106):
DEFB1, ENAM, SQSTM1, LRWD1, LTF, MMP2, MMP20, AQP5, BMP2, C4BPA, CA6, DLX3, ESRRB, MBL2, MMP13, MUC7, PRH1, TAS2R38, TIMP2, TNF, KLK4, TAS1R2, ACTN2, ADM, AGRP,
AMBN, BMP4, BMP7, BTF3, CA2, SLC25A20, CALCR, CALR, CAMP, CAST, RUNX2, CD5L, CD14, CD69, CRP, CSE1L, CTNND1, CYLD, ACE, DMP1, DNMT1, DSPP, ESR1, F8, FCN2,
FOXO3, GALK2, GFAP, GH1, GHR, GLUL, IL1B, IL4, CXCR1, CXCR2, IL10, INHBA, CXCL10, ITGAL, KPNA4, LUM, MMP3, MMP9, MSN, NHS, PIGA, SERPINF2, PRH2, S100A1, S100B,
SLC2A2, SLC2A4, SLC6A8, SPP1, TAC1, CDC14A, ARTN, KRT75, IL32, BCAR1, PDZK1IP1, SRSF10, PPRC1, PART1, TRAV4, BPIFA1, BCOR, CCL28, CELF4, BCORL1, PIF1, SLC25A32, TAS1R3, DCD, ADHFE1,
MUC19, SMIM10L2A, HNP1, SMIM10L2B, MUC5B, TMX2-CTNND1

UMLS: C0333519
